Cell type: Rheaume et al.Nat Commun.15, Retina
Species: Mus musculus
Database: CellMarker 2.0
Cell Ontology: CL:0000740
Papers: Single cell transcriptome profiling of retinal ganglion cells identifies cellular subtypes. Nature communications 2018 (PMID 30018341)
Tissue: Retina
Condition: normal

Marker genes (5):
- Bend4 (BEN domain containing 4): single-cell sequencing (PMID 30018341)
- Cmbl (carboxymethylenebutenolidase homolog): single-cell sequencing (PMID 30018341)
- Tmprss7 (transmembrane serine protease 7): single-cell sequencing (PMID 30018341)
- Tubb6 (tubulin, beta 6 class V): single-cell sequencing (PMID 30018341)
- Wnt11 (WNT family member 11): single-cell sequencing (PMID 30018341)
